Gene list: endosome organization (GO:0007032)
Species: Drosophila melanogaster
Database: FlyEnrichr library GO Biological Process GeneRIF
Set type: genes linked to the term through PubMed papers that mention both

Genes (14):
IKKepsilon, nuf, Atf3, serp, wash, Vps35, spn-F, Egfr, crb, hh, Rab11, Lam, Rab4, Lkb1
